TAO kinase 3 (TAOK3)
Therapeutic Target Database, literature-reported target

Gene: TAOK3
Synonyms: hKFC-A; Thousand and one amino acid protein 3; Serine/threonine-protein kinase TAO3; MAP3K18; Kinase from chicken homolog A; KDS; Jun kinase-inhibitory kinase; JNK/SAPK-inhibitory kinase; JIK; Dendritic cell-derived protein kinase; DPK; Cutaneous T-cell lymphoma-associated antigen HD-CL-09; CTCL-associated antigen HD-CL-09
EC number: EC 2.7.11.1
Function: Serine/threonine-protein kinase that acts as a regulator of the p38/MAPK14 stress-activated MAPK cascade and of the MAPK8/JNK cascade. Acts as an activator of the p38/MAPK14 stress-activated MAPK cascade. In response to DNA damage, involved in the G2/M transition DNA damage checkpoint by activating the p38/MAPK14 stress-activated MAPK cascade, probably by mediating phosphorylation of upstream MAP2K3 and MAP2K6 kinases. Inhibits basal activity of MAPK8/JNK cascade and diminishes its activation in response epidermal growth factor (EGF).

Drugs by highest clinical status
Investigative: PMID19115845C89S (inhibitor)
